Organism: Homo sapiens
Source: Harmonizome dataset Roadmap Epigenomics Histone Modification Site Profiles
Set type: histone modification site profile
Association: gene-histone modification site profile associations by modification of histone near gene in cell or tissue
Measurement: histone DNA-binding by ChIP-seq

Genes (2530):
AASDH ABCA12 ABCA17P ABCB8 ABCD2 ABHD11 ABHD3 ABITRAM ABT1 ABTB1 ACAD10 ACAD8 ACADL ACADSB ACAT2 ACKR3 ACMSD ACOT13 ACOT2 ACOT8 ACP2 ACP3 ACP6 ACSF2 ACSM3
ACTR10 ACTR1B ACTR6 ACVR1C ACYP1 ADAMTS9 ADAMTSL1 ADAP2 ADAT1 ADCK2 ADCY3 ADCY8 ADGRB3 ADGRV1 ADH5 ADISSP ADPRH ADRA2A ADSS1 AGA AGK AGO1 AGTPBP1 AGTRAP AHI1
AHI1-DT AHSA1 AIMP2 AIRIM AK5 AKAP5 AKIP1 AKIRIN1 AKR1B1 AKR1D1 AKTIP ALDH1L1 ALDH6A1 ALDOA ALG1 ALG10B ALG14 ALG2 ALG3 ALG5 ALG8 ALKAL1 ALKBH1 ALKBH4 ALKBH6
ALMS1 ALOX5 ALOX5AP AMACR AMIGO1 AMZ2 ANAPC1 ANKEF1 ANKFY1 ANKRA2 ANKRD1 ANKRD13C ANKRD13C-DT ANKRD16 ANKRD18A ANKRD18DP ANKRD24 ANKRD26 ANKRD28 ANKRD34B ANKRD37 ANKRD42 ANKRD52 ANKRD63 ANKRD9
ANKZF1 AOPEP AP4E1 AP5Z1 APBA3 APBB1 APBB3 APC APLF APMAP APOA5 APOBEC4 APOC1P1 APOD APPBP2 AQP11 AQP5 ARAP1 ARB2A ARC ARFGEF3 ARHGAP20 ARHGAP26 ARHGAP32 ARHGAP33
ARHGEF12 ARHGEF16 ARHGEF18 ARL1 ARL11 ARL3 ARL6 ARMC10 ARMH1 ARMH4 ARRB1 ARSA ARSK ART4 ASB16-AS1 ASB6 ASF1B ASH2L ASMT ASPHD1 ASXL3 ATAD1 ATE1 ATF5 ATF6B
ATF7IP2 ATG101 ATG13 ATG2A ATG9A ATP1A1-AS1 ATP23 ATP5MC2 ATP5MK ATP5PB ATP6V0D2 ATPAF1 ATRAID ATXN1L ATXN7L2 ATXN7L3 AURKA AURKB B3GLCT B4GALT2 BAD BAG4 BAHD1 BANF1 BANP
BATF3 BBOF1 BBOX1 BBS1 BBS4 BCAM BCAS3 BCDIN3D BCL2A1 BCL2L15 BCL7C BCO1 BCS1L BDKRB2 BDNF-AS BFSP1 BIK BIN1 BLNK BLOC1S2 BLOC1S5 BLOC1S5-TXNDC5 BMI1 BMP2 BMP6
BOC BOD1L1 BOLA1 BOLA3-DT BORA BORCS6 BPHL BPIFB1 BRAP BRCA2 BRD8 BRD9 BRF1 BRF2 BRINP2 BRIX1 BRPF1 BRWD1 BSDC1 BTBD2 BTBD9 BTF3L4 BTG2 BTG4 BTN1A1
BTN3A3 BTRC BUD13 BYSL C10orf53 C10orf88 C11ORF48 C11orf52 C11orf65 C11orf68 C12orf60 C14orf132 C16orf46 C16orf86 C17orf75 C18orf32 C18orf54 C19orf12 C19orf53 C1orf115 C1orf174 C1orf50 C1orf53 C1QTNF1 C1QTNF6
C1RL C20orf141 C2CD2 C2orf42 C2orf76 C3 C3AR1 C3orf80 C4orf33 C4orf36 C4orf51 C5orf22 C5orf52 C6orf120 C7orf25 C8orf33 C8orf44 C8orf44-SGK3 CA5B CABLES1 CABP1 CACFD1 CACNA2D1 CACNA2D3 CACNB4
CADM2 CALB2 CALCA CALCOCO1 CALHM3 CAMK2N2 CAMK4 CAMTA1 CAMTA2 CAPG CAPN5 CASC3 CASD1 CASKIN1 CASP3 CASP8AP2 CAST CASTOR1 CATSPERE CBLL1 CBX2 CBX7 CC2D1B CCDC122 CCDC124
CCDC137 CCDC138 CCDC174 CCDC28A CCDC32 CCDC39 CCDC43 CCDC59 CCDC62 CCDC68 CCDC88B CCDC88C CCDC9 CCDC93 CCDC97 CCN3 CCNE1 CCNF CCNQ CCT6B CD320 CD46 CD70 CD8A CD99L2
CDC37L1 CDCA3 CDCA7 CDH16 CDH2 CDH8 CDK14 CDK16 CDK19 CDK2 CDK20 CDKN1A CDNF CDON CDPF1 CDS1 CEACAM1 CECR2 CELSR3 CENPBD1P CENPK CENPP CENPQ CENPS CENPS-CORT
CEP128 CEP135 CEP15 CEP162 CEP250 CEP41 CEP57 CEP57L1 CEP76 CEP78 CEP83 CEP85L CES4A CFAP119 CFAP20DC CFAP210 CFAP298 CFAP299 CFAP300 CFAP410 CFAP43 CFAP45 CFAP61 CFAP69 CFAP92
CFI CGREF1 CH25H CHAF1B CHCHD7 CHEK2 CHFR CHKB CHKB-CPT1B CHMP1A CHMP6 CHPT1 CHRAC1 CHRM4 CHRNA9 CHRNB1 CHRNE CHRNG CHST10 CHST14 CHST4 CIAPIN1 CIART CIMAP3 CIMIP6
CIP2A CIRSR CISD1 CISD2 CIT CITED2 CLCA4 CLDN1 CLDN18 CLDN19 CLDN25 CLDN4 CLDN7 CLEC11A CLEC9A CLHC1 CLIC3 CLLU1 CLN8 CLTRN CLXN CMPK2 CNIH1 CNOT3 CNOT9
CNPPD1 CNPY2 CNPY4 CNRIP1 COA4 COA5 COA7 COG1 COG8 COL19A1 COL22A1 COL23A1 COL4A3 COL4A4 COLGALT2 COMMD2 COMMD4 COMMD6 COMMD7 COMMD9 COPG2 COPS9 COQ6 COQ8A COQ9
CORO6 COTL1 COX14 COX15 COX5B CPA4 CPEB4 CPED1 CPS1 CPSF3 CPSF4 CRADD CRELD1 CRIPT CROCCP3 CRYBG2 CRYZ CSAD CSF2 CSGALNACT1 CSMD3 CSNK1G3 CST3 CST5 CSTF1
CTC1 CTNS CTSO CTTN CTTNBP2NL CUEDC1 CUTC CWC15 CXCL11 CXCL3 CXCL9 CXCR4 CYB5R1 CYP1A1 CYP1B1 CYP26A1 CYP26B1 CYP3A43 CYP4F11 CYTH4 DACT3 DAG1 DAGLB DAPK3 DBI
DBX2 DCAF4 DCHS2 DCTN2 DCTN3 DCTPP1 DDIT3 DDIT4L DDN DDX12P DDX27 DDX51 DDX60 DEF8 DELE1 DEMA1 DENND11 DENND1A DENND2B DENND4A DENND6A DENND6B DENR DERL2 DEXI
DGCR6L DHFR DHRSX DHTKD1 DHX30 DHX35 DHX57 DHX58 DIMT1 DIP2A DIRAS1 DIS3 DIS3L2 DISC1 DKK2 DLX1 DMAC1 DMAP1 DMRTA2 DNAAF1 DNAAF11 DNAAF19 DNAAF2 DNAAF3 DNAAF8
DNAH12 DNAH6 DNAH7 DNAH8 DNAI1 DNAI4 DNAJA2 DNAJB4 DNAJB5 DNAJB9 DNAJC27 DNAJC27-AS1 DNAJC28 DNAL4 DNER DNPEP DNTTIP1 DOCK4 DOCK8-AS1 DOK4 DOK6 DORIP1 DPH3 DPH6 DPP3
DPY19L2P2 DPY19L3 DPYSL5 DRAM2 DRAP1 DRC11 DRC4 DROSHA DSC1 DTD1 DTX3 DTX3L DTX4 DUS1L DUS2 DUSP18 DUSP23 DUSP3 DXO DYNLL1 DYNLT1 DYNLT2 DYRK3 DZANK1 DZIP1L
DZIP3 E2F2 E2F5 EAF2 EBF1 ECE2 ECEL1P2 ECM1 EDC4 EDNRA EEF1AKMT3 EEF2KMT EFCAB6 EFCAB7 EFNA3 EFNA5 EFS EGFEM1P EGR4 EID1 EIF1B EIF2A EIF2B1 EIF2B5 EIF3G
EIF4E2 EIF5A2 ELMO2 ELOF1 ELOVL3 ELP1 ELP3 ELP4 EMC1 EMC7 EMID1 EMILIN2 EMP2 EMP3 EMX1 EMX2OS EN1 ENDOV ENGASE ENHO ENKD1 ENO4 ENOSF1 ENOX1 ENPP2
ENPP4 ENTPD5 ENTPD7 ENTR1 EPB41L4A EPGN EPHA3 EPHA4 EPHA5 EPHB2 EPOP ERAL1 ERBB2 ERCC4 ERG28 ERGIC3 ERLIN1 ERLIN2 ERMARD ERN1 ERP29 ESD ESM1 ESYT3 ETNK1
ETNK2 EVC EVX2 EXD2 EXO1 EXOC1 EXOC3 EXOG EXOSC10 EXTL1 EZH1 FAABTP FAHD2A FAM151B FAM156A FAM161A FAM168B FAM201A FAM216A FAM218A FAM220A FAM221B FAM229B FAM47E FAM47E-STBD1
FAM81A FAM86EP FAM86FP FAM86HP FAM8A1 FAM91A1 FANCB FANCE FANCI FANCM FAP FAT4 FBF1 FBH1 FBLN5 FBLN7 FBXL22 FBXL8 FBXL9P FBXO10 FBXO27 FBXO3 FBXO4 FBXO44 FBXO9
FBXW9 FCHO2 FCHSD1 FCSK FDX2 FDXR FERRY3 FGB FGF1 FGF18 FGF20 FGFBP2 FHDC1 FHIT FIBIN FIRRM FKBP11 FKBP14 FKBP15 FKBP1B FKBP2 FKBP5 FKBP8 FLAD1 FLCN
FLJ30679 FLJ36777 FMC1 FMO5 FN3KRP FNBP1 FNDC4 FOS FOSB FOXC2 FOXD3 FOXE1 FOXO4 FOXP2 FOXRED1 FOXS1 FREM2 FRMD8 FRS2 FSTL5 FTH1 FTL FTSJ1 FTSJ3 FUNDC1
FURIN FUZ GABARAPL2 GABPB2 GAD1 GADD45G GALM GALNS GALNT11 GALNT7 GALNTL6 GALR2 GAPDH GAREM1 GART GAS1 GAST GATA6 GATB GATD1 GBP6 GCAT GCC1 GDAP2 GEMIN7
GEN1 GET1 GFOD2 GFOD3P GFRA1 GGT5 GGTA1P GHDC GHR GLMN GLS2 GLTPD2 GMEB1 GMIP GMPPA GMPR2 GNA15 GNG10 GNL2 GNPDA1 GNS GOLGA2 GOLGA4 GPALPP1 GPAM
GPATCH1 GPN3 GPR149 GPR161 GPR183 GPR19 GPR55 GPR62 GPR83 GPRC5B GRAMD4 GRB14 GRB2 GRHL3 GRHPR GRID1 GRID2 GRIN2D GRM8 GSAP GSDMC GSTM4 GSTP1 GTF2E1 GTF3C3
GTPBP1 GTPBP8 GUCA1C GUSBP5 GYS1 H1-4 H2AC15 H2AC16 H2AC20 H2BC10 H2BC21 H2BC8 H3C10 H4C16 H4C3 H6PD HAR1B HARBI1 HARS1 HARS2 HAS2-AS1 HAUS2 HAUS3 HAX1 HCG4
HEBP1 HECW1 HELQ HELZ2 HEMK2 HERC4 HERPUD2 HES1 HES5 HEY1 HIGD2B HIRIP3 HJURP HK2 HKDC1 HLA-H HMCN1 HMGB2 HMGCS2 HMMR HMX2 HNRNPH3 HOXB9 HOXD8 HPCAL4
HPF1 HPGD HPSE HRAS HRCT1 HSBP1 HSBP1L1 HSD11B1L HSD17B10 HSD17B2 HSD3B1 HSDL2 HSPA14 HSPA2 HTATIP2 HTR7P1 HYI HYKK ID3 ID4 IDI1 IDUA IFI27L1 IFIT1 IFIT3
IFRD1 IFT22 IFT27 IFT54 IFT56 IFT70B IFT80 IFT81 IGBP1 IGF2BP1 IGFBP3 IGFBP6 IGFL4 IGHMBP2 IGSF8 IKBKG IKZF5 IL12A IL13RA1 IL1RN IL20 IL23A IL27RA IL4I1 IL7
IL7R ILDR2 ILK IMMP1L IMP4 INAFM1 ING3 ING4 INO80E INPP4B INPP5F INPP5J INSM2 INSR INSYN2A INTS1 INTS10 INTU IQCB1 IQGAP2 IRF6 IRF9 ISG20 ISG20L2 ISL1
ISLR2 ISM2 ITFG2 ITGA1 ITGA9 ITGB1BP1 ITGB3BP ITGBL1 ITIH4 ITM2C IWS1 IZUMO1R JKAMP JOSD2 JPT1 JUP KANK1 KAT14 KAT2A KCNAB2 KCND2 KCNH3 KCNJ5-AS1 KCNJ6 KCNK13
KCNK3 KCNN3 KCNS3 KCNV1 KCTD4 KCTD7 KDF1 KDM3B KDM4D KHDRBS3 KIAA0319 KIAA0586 KIAA1143 KIAA1328 KIAA1958 KICS2 KIF20A KIF24 KIF3B KIF7 KL KLF15 KLF4 KLHDC3 KLHL11
KLHL26 KLHL4 KLHL8 KLKP1 KLRC4 KLRG2 KNOP1 KNSTRN KPNA5 KPTN KRABD5 KREMEN1 KREMEN2 KRT33A KRT8 KRTAP1-1 KRTAP1-5 KRTAP19-1 KRTAP27-1 L3HYPDH LACC1 LAMB2 LAMP1 LAMTOR5 LARGE1
LARP6 LARP7 LAS1L LCA5L LCE1B LCE1F LCE2A LCE3E LCTL LENG1 LGALS9 LGR5 LHPP LIG1 LIMA1 LIMD1 LIN7C LIN9 LINC00112 LINC00113 LINC00114 LINC00293 LINC00324 LINC00460 LINC00471
LINC00479 LINC00612 LINC00652 LINC00851 LINC01546 LINC01550 LINC01555 LINC01588 LINC01816 LINC02872 LINC02875 LINC02908 LIPH LMO1 LMOD1 LMTK3 LOC100128398 LOC100128531 LOC100128682 LOC100129518 LOC100130950 LOC100288069 LOC100289673 LOC100294362 LOC100379224
LOC100505666 LOC100505715 LOC100506023 LOC100506178 LOC100506207 LOC100506469 LOC100506713 LOC100507053 LOC100507250 LOC100507373 LOC100507462 LOC100507557 LOC100507564 LOC145474 LOC148709 LOC150776 LOC153684 LOC283731 LOC285626 LOC285629 LOC286059 LOC286190 LOC339529 LOC339803 LOC339807
LOC344967 LOC440461 LOC642852 LOC645513 LOC646626 LOC728024 LOC728323 LOC728743 LOC728819 LOC729950 LOH12CR2 LOXL1 LPL LRATD1 LRFN3 LRFN4 LRFN5 LRGUK LRRC2 LRRC20 LRRC23 LRRC34 LRRC41 LRRC45 LRRC46
LRRC57 LRRC61 LRRK1 LRRN4 LRRTM2 LRWD1 LSM1 LSM7 LSS LTV1 LUZP6 LXN LY96 LYSET LYSMD1 LZIC LZTR1 MAB21L4 MACC1 MACROD1 MAD2L2 MADD MAFB MAGI2-AS3 MAGOH
MAIP1 MAK16 MAN1B1 MANSC4 MAOA MAP1LC3B2 MAP1S MAP3K10 MAP3K13 MAP3K6 MAP6 MAP6D1 MAP9 MAPK10 MAPK11 MAPK12 MAPK3 MAPKAPK5-AS1 MARCHF3 MARCHF8 MASTL MAVS MCF2L2 MCFD2 MCM10
MCM3AP MCM3AP-AS1 MCOLN2 MCRS1 MDC1 MDH2 MED11 MED19 MED20 MEGF10 MEIOB MELTF-AS1 MEPE METTL1 METTL14 METTL16 METTL22 METTL25 METTL2A METTL4 METTL5 MEX3B MFAP2 MFF MGARP
MGAT2 MGC12916 MGC72080 MGMT MGP MICOS13 MIDEAS MIEF1 MIER1 MIGA1 MINDY4 MIOS MIR1206 MIR1207 MIR1258 MIR1293 MIR137 MIR143 MIR152 MIR1537 MIR185 MIR190A MIR19B1 MIR20A MIR2278
MIR23A MIR23AHG MIR24-2 MIR27A MIR3179-1 MIR3179-2 MIR3179-3 MIR3185 MIR320A MIR34B MIR3621 MIR3649 MIR3907 MIR3926-1 MIR4253 MIR4276 MIR4301 MIR4434 MIR4439 MIR4479 MIR4514 MIR4519 MIR4526 MIR4642 MIR4645
MIR4698 MIR4754 MIR4756 MIR4757 MIR4780 MIR4788 MIR548AD MIR570 MIR623 MIR641 MIR645 MIR647 MIR759 MIR762 MIR92A1 MIS18A MITD1 MIX23 MKX MLPH MMAA MMAB MMP16 MMP25 MMP9
MNS1 MOAP1 MON1B MORN2 MPHOSPH8 MPND MPST MPV17L2 MRAP2 MRM2 MRNIP MRPL12 MRPL21 MRPL30 MRPL4 MRPL47 MRPL57 MRPL58 MRPS15 MRPS18C MRPS2 MRRF MRS2 MRTO4 MSH3
MSLN MSRA MSRB3 MST1 MT1B MT1E MT1X MT2A MTERF2 MTERF4 MTFR2 MTG1 MTHFD2L MTHFR MTHFSD MTIF3 MTMR1 MTNR1B MTPN MTRNR2L3 MTSS2 MTUS1 MTX1 MTX3 MUCL3
MUL1 MVD MVK MYADM MYCNOS MYL6 MYL6B MYO3B MYORG MYRF-AS1 MZT1 MZT2A NAA60 NADK NALCN NAPEPLD NAT10 NAT9 NAV1 NBN NBPF1 NBPF15 NBPF3 NBR2 NCAPH
NCAPH2 NCBP3 NCCRP1 NCK1 NDC80 NDNF NDST1 NDUFAF5 NDUFAF8 NDUFB11 NDUFS4 NDUFS6 NDUFV1 NDUFV3 NECAP2 NEDD8 NEDD8-MDP1 NEGR1 NEK4 NEK5 NENF NEU1 NEURL2 NEURL4 NEUROG2
NEXN NFATC2 NFKBID NFKBIE NFKBIZ NFYC NGDN NHLH2 NHLRC2 NICN1 NIF3L1 NIM1K NIPSNAP3A NIPSNAP3B NKAIN3 NKIRAS1 NKX2-8 NKX3-1 NKX6-1 NLRP1 NLRP14 NMNAT1 NMT2 NOA1 NOC2L
NOC4L NODAL NOL4 NOL8 NOLC1 NOTO NPHP1 NPPC NPTX1 NPY4R NR2C2 NR2F2 NRAS NRN1 NSL1 NSMCE3 NT5DC2 NTAN1 NTAQ1 NTNG1 NTNG2 NTRK3 NTSR1 NUBP2 NUCB2
NUDCD2 NUDT1 NUDT18 NUDT2 NUDT5 NUDT6 NUDT7 NUFIP1 NUP107 NUP133 NUP85 NXF1 NXPH4 NXT2 OAS3 OBI1 OCIAD2 OFD1 OGG1 OLFML3 OLIG1 OMA1 OR13J1 OR7E91P ORC1
ORC2 ORMDL3 OSBPL1A OSBPL7 OSGEPL1 OSGIN1 OTUD4 OTULINL OVGP1 OXA1L OXLD1 OXNAD1 P2RX6 P2RX6P P2RY2 P3H4 P4HTM PAAF1 PABIR1 PACRGL PACS2 PAF1 PAFAH2 PAIP2B PAK5
PALM2AKAP2 PAOX PAQR3 PARD3B PARD6G PARP16 PARP2 PARP6 PARP9 PARPBP PARS2 PASK PATZ1 PCBD1 PCBP1 PCDH9 PCDHAC1 PCDHAC2 PCGF2 PCIF1 PCSK1 PCYT2 PDCD11 PDE1C PDE3A
PDHB PDIK1L PDSS1 PDYN PDZK1 PECR PELO PET100 PEX19 PEX39 PGAM1 PGAP3 PGAP6 PGLS PGM5P2 PHC1 PHF20L1 PHF21B PHLDA2 PHOSPHO2 PHOSPHO2-KLHL23 PHTF2 PIBF1 PICK1 PIGF
PIGG PIGK PIGM PIGV PIGZ PIH1D1 PIM2 PINX1 PIP4K2C PITPNM1 PKHD1 PKN1 PLA2G4C PLA2G7 PLAG1 PLBD2 PLCD4 PLCH1 PLCL1 PLD6 PLEKHF1 PLEKHG6 PLEKHM2 PLOD3 PLP2
PLPPR1 PLS1 PLSCR1 PMAIP1 PMS2 PMS2P3 PNCK PNMT PODNL1 PODXL POFUT2 POLD3 POLDIP2 POLQ POLR1A POLR2I POLR2M POLR3D POLR3F POM121L2 POMGNT1 POMP POP1 POP4 POP5
PPARA PPARGC1A PPCS PPIL3 PPIL6 PPM1E PPM1H PPM1L PPM1M PPP1R2 PPP1R26 PPP1R42 PPP1R7 PPP2R1B PPP2R5E PPWD1 PRCD PRDM1 PRDM15 PRDM6 PRDX2 PRDX6 PRH1-PRR4 PRIM2 PRIMPOL
PRKACB PRKAR1B PRKCE PRKRIP1 PRPF31 PRPF38A PRPF40B PRPF6 PRPF8 PRSS22 PRSS27 PRSS8 PRXL2C PSEN2 PSENEN PSG6 PSMA3 PSMC1 PSMC4 PSMC6 PSMD3 PSPC1 PTAFR PTAR1 PTCD3
PTGDR PTGES2 PTN PTOV1 PTPN22 PTPRM PUS3 PWWP2A PXMP4 PYCARD PYROXD2 QARS QDPR QNG1 QPCT QRSL1 QTRT1 R3HDM2 RAB17 RAB27B RAB2B RAB30 RAB31 RAB39A RAB3A
RAB3C RAB4A RAB4B RAB4B-EGLN2 RABGAP1L RABIF RABL3 RAD17 RAD54L RAD9A RAE1 RAET1G RAET1L RALBP1 RALGPS1 RAMAC RANBP1 RANBP10 RAPGEF3 RAPGEF5 RAPGEFL1 RARB RASGEF1B RASSF5 RAVER1
RBAK RBAK-RBAKDN RBBP4 RBBP6 RBFA RBIS RBM10 RBM15B RBM22 RBM43 RCAN1 RCE1 RCN2 RDH13 RDH5 RDM1 REEP2 REEP6 RELA RERE RERG RETREG1 REXO4 RFC2 RFC4
RFPL2 RFX5 RFXANK RGL2 RGS2 RGS6 RHBDD1 RHBDF1 RHEBL1 RHOT1 RHOT2 RIDA RIGI RILP RIN3 RIOK1 RIT1 RMDN1 RNASE8 RNASEH1 RNASEL RND1 RNF10 RNF138P1 RNF150
RNF152 RNF25 RNF39 RNF8 RNGTT RNLS RNU6ATAC ROBO3 ROPN1L ROS1 RP1L1 RPAP1 RPAP2 RPL21P44 RPL23A RPL23AP53 RPL36AL RPPH1 RPRD1B RPS23 RPS27L RPS28 RPS5 RPUSD4 RRAGD
RRAS RRN3 RRP8 RSPH4A RTBDN RTN4IP1 RTP4 RUBCNL RUNDC1 RUNDC3B RUVBL2 RWDD4 S1PR1 SAA1 SAAL1 SAMD12 SAMD9 SAMD9L SAP130 SAP30 SAP30L SAR1B SAT2 SAYSD1 SBK1
SCAI SCAND1 SCAND3 SCARB2 SCARNA15 SCEL SCIN SCLT1 SCLY SCN3B SCN4B SCNM1 SCNN1A SCNN1B SCRN3 SCYL1 SCYL3 SDCBP2 SDE2 SDHAP2 SDHD SDR16C5 SDR42E1 SDSL SEC11C
SEC16A SEC23IP SEC61B SECISBP2 SEL1L SEL1L3 SELENOM SEMA4F SEMA5A SEMA5B SEMA6C SEMA6D SENP8 SEPTIN11 SEPTIN7P2 SERGEF SERP1 SERPINB2 SERTAD4 SESN1 SETD6 SEZ6L2 SF3A2 SF3B4 SFN
SFSWAP SFTA1P SFTPD SFXN2 SGK1 SGO1 SH2B1 SH2D5 SH3BP1 SH3TC2 SHC2 SHCBP1L SHF SHISA9 SHMT2 SHPK SHQ1 SHROOM3 SIK1 SIKE1 SIRAL1 SIX2 SKIC3 SLA2 SLC10A7
SLC12A2 SLC12A9 SLC13A3 SLC16A10 SLC16A11 SLC16A9 SLC18A3 SLC1A1 SLC22A17 SLC22A5 SLC25A10 SLC25A12 SLC25A15 SLC25A26 SLC25A42 SLC25A48 SLC25A5-AS1 SLC25A51 SLC25A6 SLC26A4 SLC26A6 SLC29A2 SLC2A13 SLC30A6 SLC30A7
SLC30A9 SLC31A1 SLC35A4 SLC35B1 SLC35B3 SLC35D3 SLC35D4 SLC35G2 SLC35H1 SLC37A2 SLC37A4 SLC38A12 SLC38A7 SLC3A1 SLC43A2 SLC44A1 SLC44A3 SLC46A1 SLC4A1AP SLC5A6 SLC66A3 SLC67A2 SLC6A11 SLC6A20 SLC6A5
SLC8A3 SLC8B1 SLC9A2 SLC9A3-OT1 SLC9A8 SLCO4C1 SLFN12 SLFN12L SLIRP SMARCB1 SMARCC2 SMARCD3 SMC3 SMC4 SMC6 SMCO4 SMIM15 SMIM20 SMIM26 SMIM5 SMPD4 SMTN SMUG1 SMYD2 SNAI1
SNAP23 SNHG28 SNORA10 SNORA16A SNORA17A SNORA17B SNORA38 SNORA40 SNORA44 SNORA48 SNORA50C SNORA60 SNORA64 SNORA65 SNORA68 SNORA69 SNORA70G SNORA71A SNORA80A SNORA9 SNORD105B SNORD110 SNORD114-22 SNORD114-26 SNORD15B
SNORD21 SNORD29 SNORD30 SNORD33 SNORD34 SNORD35B SNORD42B SNORD45B SNORD47 SNORD53 SNORD54 SNORD59A SNORD62A SNORD62B SNORD68 SNORD81 SNORD82 SNORD93 SNPH SNRNP48 SNRPA1 SNTA1 SNTB1 SNX1 SNX12
SNX14 SNX15 SNX21 SNX29 SNX32 SOCS4 SOD2 SON SORD SORT1 SOX4 SOX5 SP110 SP9 SPA17 SPAG5 SPAG5-AS1 SPAG7 SPATA12 SPATA24 SPATA2L SPATA33 SPATC1L SPC24 SPCS1
SPECC1 SPG11 SPINK13 SPINK7 SPMIP8 SPNS2 SPPL2A SPPL2B SPRED3 SPRING1 SPRR1A SPRR2A SPRYD3 SPSB3 SPTBN5 SPTLC1 SPTLC3 SPTSSB SRGN SRP68 SRPRA SRRM1 SRSF12 SRSF9 SSBP4
SSMEM1 SSNA1 SSTR2 SSX2IP ST20 ST3GAL3 ST6GAL1 ST6GALNAC1 ST8SIA1 ST8SIA6 STAG3L4 STARD5 STARD9 STAU2 STBD1 STEAP4 STK11IP STK32A STK32B STK32C STK36 STOX2 STPG2 STRA13 STRN3
STT3A STUM STX11 STX4 STX8 STXBP6 STYXL1 SUGP2 SUGT1P1 SULT1A2 SULT1B1 SULT1E1 SUOX SUPT4H1 SUPT7L SUV39H1 SVIP SWI5 SYDE1 SYDE2 SYT10 SYT9 TACO1 TACR1 TAF12
TAF1A TAF2 TAF6 TAF9 TAFA2 TANK TAPBPL TARBP2 TATDN3 TBC1D14 TBCE TBCK TBX2 TBX6 TCEANC TCF24 TCHHL1 TCN1 TCN2 TCP11L2 TCTN1 TCTN2 TDP2 TDRD7 TEAD2
TEC TEF TEFM TELO2 TEPSIN TESK1 TESK2 TET3 TEX30 TFIP11 TFPT TGFB1I1 TGIF1 TGIF2 TGM5 THADA THAP12 THAP5 THEMIS2 THG1L THNSL1 THOC5 THUMPD3 TICAM2 TIGD2
TIGD7 TIMELESS TIMM13 TIMM29 TIMM44 TIMM8B TIMM9 TIMMDC1 TIMP1 TLCD3A TLR3 TM4SF1 TM9SF1 TM9SF2 TMC4 TMCC2 TMCO1 TMEM116 TMEM120A TMEM123 TMEM125 TMEM126B TMEM128 TMEM143 TMEM161A
TMEM168 TMEM169 TMEM177 TMEM178A TMEM196 TMEM200B TMEM208 TMEM214 TMEM219 TMEM237 TMEM50B TMEM52 TMEM53 TMEM59 TMEM60 TMEM72-AS1 TMEM86A TMEM8B TMEM94 TMPRSS11F TMPRSS13 TMT1B TMUB2 TMX4 TNC
TNFRSF10B TNFRSF11A TNFRSF17 TNFRSF19 TNFSF12 TNFSF12-TNFSF13 TOB1 TOE1 TOMM20L TOP3B TOR2A TOR3A TOX4 TP53 TPD52L1 TPGS2 TPP1 TPRN TRAF2 TRAM1 TRAP1 TRAPPC11 TRAPPC12 TRAPPC2 TRAPPC2L
TRAPPC4 TRIB2 TRIM16 TRIM17 TRIM25 TRIM3 TRIM68 TRIP13 TRMT11 TRMT2A TRMT61A TRMT9B TRMU TRNAU1AP TRPC3 TRPV1 TSACC TSC1 TSEN15 TSGA10 TSLIG1 TSLIG3B TSNAX TSNAX-DISC1 TSSK2
TST TTC22 TTC23 TTC39B TTC7A TTC9B TTI1 TTK TTLL11 TTLL5 TUBA1C TUBB3 TUBE1 TUBGCP4 TUBGCP6 TUG1 TUT4 TXNDC12 TXNDC16 TYMSOS TYRO3 TYSND1 TYW3 TYW5 U2AF1L4
UBA5 UBA7 UBB UBE2D3 UBE2D4 UBE2F UBE2F-SCLY UBE2L6 UBE2M UBFD1 UBXN8 UFD1 UFL1 UFSP1 ULK4 UNC13A UNC13D UNC45A UNC50 UQCC3 UQCRH UQCRQ URGCP UROD USF3
USH1G USP12 USP27X USP33 USP36 USP37 USP40 USP42 USP46 USP49 USP5 UTP11 UTP15 UTP18 VAMP2 VASN VAT1 VAX1 VCF1 VCPIP1 VEZF1 VGLL2 VIPAS39 VMA12 VMA22
VPS18 VPS33A VRK3 VTCN1 VWA3B VWA5A VWA5B2 VWDE VWF WASH2P WASHC2A WBP11 WDHD1 WDR12 WDR18 WDR27 WDR3 WDR4 WDR48 WDR73 WDR74 WDR77 WDR89 WDSUB1 WFDC3
WFDC5 WFDC6 WIF1 WNT2 WRAP73 WT1 XAB2 XKR5 XKR8 XKRX XPA XRN1 XRN2 YBX2 YEATS4 YIPF2 YJU2 YJU2B YME1L1 YPEL1 YPEL2 YTHDC1 ZBED1 ZBED3 ZBED5
ZBP1 ZBTB26 ZBTB34 ZBTB8B ZC3H3 ZC3H7A ZCCHC10 ZCCHC9 ZDHHC12 ZDHHC23 ZDHHC3 ZDHHC4 ZER1 ZFAND4 ZFHX4 ZFP36 ZFP37 ZFP64 ZFP69 ZFP69B ZFP90 ZFTRAF1 ZFYVE26 ZFYVE28 ZG16
ZGRF1 ZKSCAN7 ZMPSTE24 ZMYM5 ZNF10 ZNF106 ZNF155 ZNF174 ZNF181 ZNF197 ZNF20 ZNF204P ZNF214 ZNF223 ZNF224 ZNF225 ZNF229 ZNF234 ZNF25 ZNF252P ZNF252P-AS1 ZNF256 ZNF260 ZNF277 ZNF280D
ZNF304 ZNF32 ZNF322 ZNF324 ZNF324B ZNF333 ZNF335 ZNF33A ZNF343 ZNF358 ZNF382 ZNF385B ZNF391 ZNF396 ZNF417 ZNF420 ZNF425 ZNF426 ZNF432 ZNF433 ZNF436-AS1 ZNF438 ZNF442 ZNF444 ZNF45
ZNF461 ZNF470 ZNF471 ZNF487 ZNF491 ZNF496 ZNF497 ZNF500 ZNF503-AS1 ZNF510 ZNF525 ZNF527 ZNF528 ZNF529 ZNF532 ZNF543 ZNF546 ZNF557 ZNF559 ZNF559-ZNF177 ZNF563 ZNF564 ZNF568 ZNF571 ZNF576
ZNF577 ZNF579 ZNF580 ZNF583 ZNF584 ZNF587 ZNF594 ZNF596 ZNF597 ZNF607 ZNF613 ZNF614 ZNF616 ZNF618 ZNF619 ZNF620 ZNF621 ZNF653 ZNF670 ZNF670-ZNF695 ZNF671 ZNF674 ZNF684 ZNF7 ZNF700
ZNF701 ZNF721 ZNF747 ZNF749 ZNF75A ZNF767P ZNF772 ZNF785 ZNF793 ZNF8 ZNF829 ZNF830 ZNF836 ZNF845 ZNF846 ZNF875 ZNF878 ZNHIT1 ZNHIT3 ZNRF1 ZP4 ZRSR2 ZSCAN20 ZSCAN31 ZSCAN32
ZSWIM2 ZSWIM3 ZSWIM4 ZSWIM5 ZWINT

Gene list: H3K4me1_Breast vHMEC
